Gene set: GOBP_DIGESTIVE_TRACT_MORPHOGENESIS
Species: Homo sapiens
Database: MSigDB 2026.2.Hs, GO biological process
Description: digestive tract morphogenesis
Exact source: GO:0048546

Members (24):
- SFRP5 (secreted frizzled related protein 5)
- SOX17 (SRY-box transcription factor 17)
- AGR2 (anterior gradient 2, protein disulphide isomerase family member)
- PDGFRA (platelet derived growth factor receptor alpha)
- GLI1 (GLI family zinc finger 1)
- SIX2 (SIX homeobox 2)
- BBS7 (Bardet-Biedl syndrome 7)
- HOXA13 (homeobox A13)
- SOX11 (SRY-box transcription factor 11)
- PERCC1 (proline and glutamate rich with coiled coil 1)
- STRA6 (signaling receptor and transporter of retinol STRA6)
- FGFR2 (fibroblast growth factor receptor 2)
- HOXD13 (homeobox D13)
- NPR2 (natriuretic peptide receptor 2)
- RBPMS2 (RNA binding protein, mRNA processing factor 2)
- GLI2 (GLI family zinc finger 2)
- DACT1 (dishevelled binding antagonist of beta catenin 1)
- WNT11 (Wnt family member 11)
- NIPBL (NIPBL cohesin loading factor)
- GATA4 (GATA binding protein 4)
- EPHB3 (EPH receptor B3)
- ID2 (inhibitor of DNA binding 2)
- FOXF1 (forkhead box F1)
- TCF21 (transcription factor 21)
